Curated Gene Ontology annotations of one organism
Evidence codes: ISS sequence or structural similarity

cyclopeptine synthase activity (molecular function, GO:0047671)
- penN (Nonribosomal peptide synthetase penN): enables, ISS

Organism: Penicillium thymicola
